Organism: Macaca mulatta
Source: Gene Ontology annotations
Aspect: molecular function
Evidence codes: IEA electronic annotation

Genes annotated directly (2):
- SLC16A12 (solute carrier family 16 member 12): enables, IEA
- SLC16A9 (solute carrier family 16 member 9): enables, IEA

Further genes annotated to more specific terms (1):
SLC6A8

GO term: creatine transmembrane transporter activity
Enables the transfer of creatine from one side of a membrane to the other. Creatine is a compound synthesized from the amino acids arginine, glycine, and methionine that occurs in muscle.
Identifier: GO:0005308
Parent terms: is a monocarboxylic acid transmembrane transporter activity; is a modified amino acid transmembrane transporter activity
Child terms with annotated genes: creatine:sodium symporter activity (1)
